Organism: Caenorhabditis elegans
Source: Alliance of Genome Resources disease annotations
Evidence codes: IEA electronic annotation

Associated genes (8):
- dop-2 (Dopamine receptor 2): marker via orthology, IEA based on Drd3 (Rno)
- ftt-2 (14-3-3 domain-containing protein;14-3-3-like protein 2): marker via orthology, IEA based on Ywhaz (Rno)
- nmr-2 (Ionotropic glutamate receptor C-terminal domain-containing protein;PBPe domain-containing protein): implicated via orthology, IEA based on Grin2b (Rno)
- npr-11 (Putative neuropeptide Y receptor 11): implicated via orthology, IEA based on Npy1r (Rno)
- npr-12 (G-protein coupled receptors family 1 profile domain-containing protein): implicated via orthology, IEA based on Npy1r (Rno)
- npr-8 (G-protein coupled receptors family 1 profile domain-containing protein;putative G-protein coupled receptor npr-8): implicated via orthology, IEA based on Npy5r (Rno)
- par-5 (14-3-3 domain-containing protein;14-3-3-like protein 1): marker via orthology, IEA based on Ywhaz (Rno)
- unc-2 (Voltage-dependent calcium channel type A subunit alpha-1): implicated via orthology, IEA based on cacna1aa (Dre)

Further genes annotated to more specific terms (36):
strt-7, F53H8.3, dkf-2, pxf-1, bet-1, zmp-2, K03B8.6, shk-1, gab-1, irk-3, clh-2, stg-1, K08F9.1, lgc-36, clh-4, R09B5.11, cca-1, lig-1, marc-6, gdh-1, ave-1, dyf-5, zig-4, C35A11.4, lgc-37,
efhc-1, fdgt-1, zmp-3, dgk-4, tbc-7, F13B12.2, F35A5.1, clh-3, dkf-1, ser-7, glr-1

Disease: absence epilepsy
An electroclinical syndrome characterized by the occurrence of generalized onset seizures that cause lapses in awareness, begin and end abruptly, typically last only a few seconds and are associated with abnormal spike-wave discharges as seen by electroencephalogram.
Identifier: DOID:0070309
Synonyms: absence epilepsies; absence seizure; Absence Seizure Disorder; Absence Seizure Disorders; absence seizures; GENERALIZED NON-MOTOR (ABSENCE) SEIZURE
Parent terms: is a electroclinical syndrome
Child terms with annotated genes: childhood electroclinical syndrome (20); adolescence-adult electroclinical syndrome (19)
